# SPI1 (Spi-1 proto-oncogene) (part 2 of 12)

Organism: Homo sapiens
Source: UniBind robust binding sites
Method: ChIP-seq peaks with a well-placed motif match, within 1000 bases of a transcription start site; from most of the collection's experiments

Genes with a site, most supported first, continued:
PYCARD, PYCARD-AS1, TRIM72, ADGRG5, COTL1, ENSG00000279040, AC004702.1, ATXN7L3, TOB1, TRIM25, AC015912.3, AC015813.1, PRR11, KPNA2, ENSG00000267653, ENSG00000227036, CD300H, CD300LD, OTOP2, NUP85, ENSG00000267737, PGS1, AP001180.2, CEP192, ENSG00000266969,
CXXC1, LOC100421527, PARD6G-AS1, DPP9, P2RY11, EIF3G, ENSG00000257355, ZNF878, ENSG00000196826, ZNF564, ARRDC2, COMP, ATP13A1, ZNF93, DPY19L3, DPY19L3-DT, FFAR2, ZNF284, RELB, AC005757.1, FCGRT, ZNF766, NLRP12, ENSG00000270846, RMDN2,
RPL36AP14, ENSG00000289627, TMEM127, ENSG00000270699, IL1R2, FBLN7, POLR1B, IL1A, TMEM177, NR4A2, DLX2-DT, SP3, ATP5MC3, ITPRID2, ENSG00000233766, CFLAR-AS1, ENSG00000277502, AC008269.1, SAILR, PLEKHM3, LOC105373854, GLB1L, TUBA4B, GMPPA, AC053503.5,
COPS7B, BFSP1, AHCY, PROCR, RAB5IF, LPIN3, OSER1, OSER1-DT, AC006076.1, ENSG00000176659, MIR99AHG, CHODL, YDJC, CHEK2, HSCB, Z93930.3, PES1, RPL7AP83, CCR3, CACNA1D, FILIP1L, HCLS1, CSTA, SEMA5B, MSL2,
NMNAT3, CCNL1, TERC, Telomerase-vert, RUBCN, BOD1L1, MIR5091, SEPSECS, ENSG00000281501, ANKRD17, AC092674.1, DAPP1, GAB1, PALLD, IRF2, ACSL1, ENSG00000248349, ENSG00000279737, OSMR, ENSG00000249740, SETD9, PDE4D, AC010280.1, ENSG00000272081, ARRDC3-AS1,
RHOBTB3, AC008840.1, ENSG00000289155, HSPA9, DCTN4, CLMAT3, ENSG00000253428, TMED9, MEA1, SUPT3H, ENSG00000260271, AFG1L, RNF146, DCPH1, RMND1, ENSG00000271163, LOC107986777, GGCT, AC073325.1, FIGNL1, ENSG00000235243, TMBIM7P, GATAD1, ARPC1B, KDM7A,
KDM7A-DT, GIMAP8, BAG4, RGS20, SGK3, SACK1A-AS1, ENSG00000289316, STOML2, CLTA, ENSG00000268364, ABHD17B, C9orf85, AL513122.2, OLFML2A, CIZ1, DYNC2I2, ENSG00000224307, GPR107, ENSG00000289226, SPACA9, ENSG00000213590, TLR7, ZRSR2, RPS6KA3, ZNF674,
RRAGB, SNX12, CHM, ENSG00000230478, RNF128, LHFPL1, SLC25A34, C1QA, FUCA1, GPN2, WDTC1, LAPTM5, EIF3I, TMEM234, LCK, CLSPN, STK40, SNIP1, RNU6-792P, IGSF3, CCT8P1, AL590666.3, TAGLN2, ENSG00000233691, ARHGAP30,
TMCO1, ENSG00000289432, STX6, DDX59-AS1, TIMM17A, PTPN7, LPGAT1, RPL32P23, ENSG00000289412, LOC105378305, LOC124902439, ENSG00000282432, ENSG00000228938, LOC102724351, SLK, ENSG00000289744, TSPAN4, ENSG00000255109, CD82, AGBL2, NXF1, AP001107.5, STARD10, ENSG00000256681, PGM2L1,
ANKRD42, EED, CEP164, AP000892.1, DRC12, ZBTB44-DT, ENSG00000213443, BCL2L14, SCAF11, COX14, AC074032.1, KRT71, HMGA2-AS1, CCT2, MIR3913-1, MIR3913-2, ENSG00000258224, BLTP3B, BLTP3B-DT, C12orf76, RNFT2, ZCCHC8, AC127002.2, SBNO1, SBNO1-AS1,
MIR8072, RPL26P34, LOC105370152, AL161891.1, LPAR6, INTS6, NPAS3, RBM25, ENSG00000258813, MIR4505, RYR3-DT, RPLP0P10, PATL2, ENSG00000260173, ENSG00000259691, UBL7, UBL7-DT, MORF4L1, FURIN, ENSG00000289017, AMDHD2, CDIP1, CCP110, LOC100421173, ITGAL,
GPT2, LOC124903784, MPHOSPH10P1, DRC7, PLA2G15, ZFP90, LOC100420066, ADAT1, CDH13-AS2, DLG4, LYRM9, ENSG00000266202, FAM222B, ENSG00000265798, MIR4733HG, ENSG00000265118, ENSG00000265794, NKIRAS2, DNAJC7, MAP3K14, AC018521.3, RNU6-1313P, TOB1-AS1, NME1-NME2, NME1,
ENSG00000286788, AC007448.5, HELZ, ENSG00000266473, CD300C, ENSG00000230310, DNAJB1, MYO9B, HAUS8, AC008805.2, ZNF529, ZNF529-AS1, GMFG, EML2, PLEKHA4, TBC1D17, ZNF865, ZNF581, ZNF274, AC013267.2, PREB, THUMPD2, LINC02583, ENSG00000224344, BCL11A,
ANXA4, ENSG00000234521, ITPRIPL1, ENSG00000235319, CHCHD5, AC016745.2, ENSG00000289296, ENSG00000234663, MIR4437, ENSG00000289389, DNAJC10, PGAP1, SNORD51, snoZ196, BCS1L, ZNF142, SIRPG, SIRPB3P, MMP24OS, AL109614.1, WFDC13, PTPN1, AL357033.3, ENSG00000237945, ENSG00000249209,
ETS2, PKNOX1, RPL8P5, GRK3, GRK3-AS1, CRYBB1, LARGE-AS1, ENSG00000232081, PLA2G6, SUN2, MRTFA, MOV10L1, AC026202.2, SRGAP3, SRGAP3-AS4, BRPF1, NR2C2, FGD5-AS1, RNU6-454P, PLCL2, TOP2B, MIR4442, ENSG00000289507, CAMKV, RASSF1-AS1,
MANF, ENSG00000288988, RNU4-62P, RN7SL172P, ENSG00000244286, ISY1, ISY1-RAB43, ENSG00000288996, ENSG00000243832, NCK1, NCK1-DT, ENSG00000214283, SLC9A9, ENSG00000279320, SHOX2, MFSD1, AC080013.5, PAK2, ABCA11P, SH3TC1, OCIAD1, PPBP, ENSG00000288796, SNCA, ENSG00000248491,
ENSG00000286320, TBC1D9, ENSG00000273472, SKP2, LMBRD2, MEF2C, TSLP, CSNK1G3, CYSTM1, PCDHGC3, ENSG00000248493, CSF1R, SOX30, C5orf52, AC110011.1, NEDD9, LINC02828, LOC105374988, ZSCAN31, ENSG00000290051, GUCA1B, RHAG, DOP1A, PREP, ARHGAP18,
EPB41L2, LOC124900217, HIVEP2, ENSG00000232618, ADGB, RAET1M, PLEKHG1, AL450344.3, HSPA8P15, TMEM181, ACTB, HERPUD2, HERPUD2-AS1, AOAH, MYO1G, ENSG00000290114, ZNF736, PHTF2, PCM1, PIWIL2, ENSG00000254064, EGR3, ENSG00000247134, LSM1, PCMTD1,
ENSG00000228801, ENSG00000253667, ENSG00000251396, CRISPLD1, LOC100420845, ENSG00000253666, BAALC, ENSG00000236939, FER1L6-AS1, AC100871.2, ZFAT-AS1, ENSG00000276140, ENSG00000277732, CHRAC1, SHARPIN, FRG1HP, APBA1, SMC5, CDK20, AL390791.1, PTCH1, NEK6, RPL12, QRFP, ENSG00000226641,
ZNF41, ENSG00000196741, SLC35A2, ENSG00000230039, FGF13, FAM3A, LZIC, NMNAT1, AL357140.2, CENPS, CENPS-CORT, AL139424.1, DFFA, EFHD2, LOC124903852, AL121992.3, ENSG00000289692, C1QC, KHDRBS1, ENSG00000290045, INPP5B, AKIRIN1, CDKN2C, MIR4422HG, LHX8,
AC099786.1, GTF2B, ENSG00000223745, CAPZA1, PEX11B, SPRR4, S100A8, ATP8B2, ASH1L, BCAN-AS2, ETV3L, ENSG00000224358, RASSF5, ENSG00000280157, AL136379.1, ENSG00000228044, LINC01132, NLRP3, LOC105376429, WAC, LINC00838, SEC24C, LOC124902453, POLR3A, STAMBPL1,
C10orf95-AS1, BET1L, RIC8A, IRF7, ARFIP2, TIMM10B, ENSG00000283977, ENSG00000254554, RNU6ATAC33P, MIR670, ENSG00000246250, ALKBH3, ENSG00000254427, AP003559.1, EHBP1L1, ENSG00000289339, ALDH3B1, LAMTOR1, GDPD5, AP001189.5, AP003973.2, IL18, CHEK1, ENSG00000288907, CACNA2D4,
CD163, RN7SKP134, MGST1, INTS13, DDX23, PRPF40B, ENSG00000241146, MYG1-AS1, ORMDL2, SARNP, AVIL, CTDSP2, PTPRB, ZDHHC17, CEP83, CEP83-DT, TTC41P, MIR3922, SLC8B1, LINC01089, MAB21L1, AL512506.1, VPS36, ENSG00000233695, BCL2L2,
ADAM20P1, MIR7843, PPP2R5C, EIF5, ENSG00000291313, ENSG00000261315, KNSTRN, TYRO3, CTDSPL2, ENSG00000259595, RFX7, AC092868.2, ENSG00000259635, U3, ENSG00000260803, HCFC1R1, ZNF597, TBC1D10B, KIFC3, EDC4, COG4, SF3B3, HIC1, PIMREG, TRPV2,
AC093484.2, EPN2, LGALS9, RNF135, AC138207.4, CCL1, PSMB3, KRT36, MLX, LSM12, UBTF, LRRC46, MRPL10, PDK2, AC002401.4, MIR3614, ACE, DCAF7, ENSG00000288894, SS18, RELCH, PIGN, ZNF77, SEMA6B, GTF2F1,
MIR6790, DENND1C, DNASE2, BRME1, CC2D1A, ENSG00000289333, SIN3B, ZNF100, LINC00662, LINC02987, ZNF875, SAMD4B, AC011445.2, PLEKHG2, ENSG00000269588, CEACAM21, PPP1R13L, POLR1G, ATF5, NUP62, SIGLECL1, SIGLEC10, LILRA4, ZNF524, ZSCAN5A,
ZSCAN5A-AS1, ENSG00000287881, MAPRE3, ENSG00000242915, LOC124907748, GALM, ZFP36L2, FBXO11, EHBP1-AS1, LOC105374796, MRPL53, ENSG00000200488, EIF2AK3, EIF2AK3-DT, BCL2L11, ENSG00000289488, RAPGEF4, WIPF1, LINC01117, AGPS, AGPS-DT, ZC3H15, ICA1L, AC021016.3, ENSG00000233806,
DEFB129, NSFL1C, XKR7, ENSG00000231034, ENSG00000289872, AURKA, NPBWR2, LCA5L, SH3BGR, BCL2L13, AC016026.2, IGLV1-40, IGLJ4, IGLC4, LOC105372971, SEZ6L, ENSG00000279699, NCF4, RPS25P10, SAMM50, BHLHE40, IQSEC1, CNOT10, AC092053.6, ENSG00000289558,
DOCK3, MIR4787, FOXP1, CHMP2B, MIR4795, ZNF654, ENSG00000289885, WDR49, TTC14, TTC14-DT, LPP-AS2, PIGZ, CLNK, ENSG00000249334, PACRGL, ENSG00000224097, CHIC2, HSD17B11, ELOVL6, LINC02363, RIMOC1, ENSG00000235635, GPBP1, ZSWIM6, ENSG00000288936,
ENSG00000269961, CD180, ZNF366, ANKRA2, UTP15, AC020900.1, AC008883.1, APC, PDLIM4, HTR4, LARP1, AC025437.3, GABRB2, NOP16, HIGD2A, RNF44, PROP1, ENSG00000272277, RNF144B, ZSCAN9, ENSG00000289467, PPP1R11, LINC02569, LSM2, PBX2,
PSMB9, CYB5R4, CRYBG1, ENSG00000230290, MICAL1, AKAP7, SLC18B1, Z84486.1, INTS1, CRPPA, TRGV7, ENSG00000106540, AC004837.3, ZBED8L, RN7SL549P, PRKRIP1, KCND2, GARIN1B, EPHB6, ENSG00000248538, DOK2, BIN3, PNOC, TCEA1, ENSG00000202360,
LOC101927588, EFR3A, CPSF1, AC233992.3, IFNB1, DCAF12, MELK, ENSG00000230003, SEMA4D, TGFBR1, LRSAM1, ENG, SET, LINC01503, CA5BP1, ACOT9, TASL, USP11, PHF8, RTL5, RTL3, PABIR3, EOLA2, EOLA2-DT, IRAK1,
MIR718, SLC25A33, PLA2G2D, SRRM1, AL445648.1, RPA2, TAF12, AL360012.1, RNU11, AL136115.2, TMEM35B, ENSG00000284773, ZMYM1, MIR6732, ENSG00000237352, IL23R, RPL5P6, ENSG00000223896, HIPK1-AS1, SETDB1, OAZ3, MIR4258, MEF2D, METTL25B, ISG20L2,
CD1E, OR10J4, FCRL6, FCER1G, PTPRC, ENSG00000234761, ENSG00000290909, CD55, LINC01736, RNU6-1205P, TIMM23B-AGAP6, TIMM23B, PARG, AC010997.3, ZNF503, ZNF503-AS2, PRXL2A, FAS, ZNF518A, AC021037.1, ENSG00000226864, ENSG00000255533, ZNF215, AC087280.2, ARFGAP2,
ENSG00000289268, TAF6L, AP001160.2, RN7SL259P, RTN3, KCNE3, TENM4, DLG2, ENSG00000288255, IFT46, TIRAP, PRDM10, PRDM10-DT, NCAPD3, AC005342.2, CRACR2A, PTPN6, C3AR1, AC022509.4, ENSG00000256372, ENSG00000258120, KRT8, ENSG00000257477, ENSG00000290754, TMT1B,
PAN2, COXFA4L2, SLC35E3, FAM149DP, ELK3, LINC02453, RNA5SP368, MIR4496, PXN, ANAPC5, SETD1B, ENSG00000280381, LOC105370109, C1QTNF9, ENSG00000261485, RNY1P4, RNA5SP31, AL157762.1, AL355922.4, AL161668.4, MIR6717, TRAV35, CEBPE, AL136419.2, PYGL,
PPM1A, ABCD4, EXOC3L4, FMN1, AQR, ATOSA, ENSG00000287500, ENSG00000259347, PAQR5, AC048383.1, ENSG00000279719, RNU6-380P, RPS17, ENSG00000278013, ENSG00000284803, ALPK3, NR2F2-AS1, RNU1-22P, AC108134.3, ENSG00000288935, IL27, SLC7A6OS, PRMT7, AC027279.2, ENSG00000289733,
IRF8, SERPINF1, MNT, CLEC10A, AURKB, RPL9P30, SYNRG, AC243585.2, MSL1, AOC3, ARHGAP27, KANSL1, KANSL1-AS1, KPNB1, NFE2L1, FAM117A, TMEM92, RPL5P33, CCDC182, ENSG00000280852, CHCT1, AMZ2, CD300LB, LOC107985074, ENSG00000236770,
JPT1, UNC13D, RNU6-227P, EIF4A3, ENSG00000279259, AC130371.1, MTCL1, LDLRAD4, PRTN3, ENSG00000214347, CD209, MARCHF2, NFILZ, AC020934.2, CLEC17A, NR2C2AP, ZNF85, PAK4, B9D2, AC243960.3, ENSG00000289298, AC010519.1, AC011466.3, ENSG00000289967, FPR1,
MBOAT7, TSEN34, LILRA5, LILRA2, LILRB4, ENSG00000267265, TNNI3, LDAH, ENSG00000239332, ERLEC1, ENSG00000115239, CD207, IGKC, NT5DC4, ACTR3, STEAP3, AC110926.2, ENSG00000234350, LINC01116, HECW2, ANKRD44, SNHG31, DOCK10, SCYGR10, FERMT1,
SRC, ZHX3, ENSG00000283440, CD40, AL031674.1, ENSG00000241721, ENSG00000124224, ABHD16B, AP000317.1, AP001432.1, AC007731.3, ENSG00000253631, DERL3, SFI1, NOL12, ENSG00000100101, ATP5MGL, SCUBE1-AS1, ENSG00000224856, EDEM1, AC026202.3, UBE2E2, RNU6-788P, VILL, SS18L2,
CCDC71, MAPKAPK3, RFT1, TMPRSS7, ZBTB20, PARP9, DTX3L, ENO1P3, ENSG00000288769, MRPS22, COMMD2, RNU6-720P, ERICH6, ERICH6-AS1, AC117394.2, ZBED11, ENSG00000288606, CLOCK, CEP135, AC093725.1, G3BP2, ENSG00000242727, ANTXR2, SMARCAD1, SMARCAD1-DT,
UNC5C, ENSG00000271474, MTTP, NUDT6, RAPGEF2, GHR, ADAMTS6, AC008539.1, ZNF608, CD74, SLU7, CANX, TRIM41, ECI2, ECI2-DT, AL136309.4, CDYL, H2BC12, HLA-F, HCG20, AGPAT1, RNF5, PSMB8-AS1, PSMB8, HLA-DMA,
ENSG00000248993, VPS52, RPS18, TAPBP, RPS2P28, MIR4282, TMEM30A-DT, MAP3K7, SLC60A2, SLC60A2-DT, ENSG00000229017, LOC100131041, FBXO30, EPM2A-DT, PPP1R14C, AL356311.1, ENSG00000220913, ENSG00000226445, FAM120B, ENSG00000270593, SPMIP4, TRGC2, TRGJP1, ENSG00000290065, LINC01447,
AC020743.2, CRCP, ENSG00000290090, RABGEF1P1, CCL24, TMEM60, AC005009.1, IQUB, KCP, AC011005.4, CNOT4, TAS2R40, AC073342.2, ENSG00000225918, NOS3, MSR1, LOC105379321, UBXN8, AC067817.2, LINC01602, LACTB2-AS1, ENSG00000254380, VPS13B, VPS13B-DT, RPL5P24,
SYBU, TAF2, AP005717.2, SQLE-DT, ASAP1, LOC124906869, RPL21P87, DELEC1, NTMT1, HCCS, HCCS-DT, CLTRN, ENSG00000285602, INE2, TAF1, AL022151.1, SRPX2, MCTS1, ENSG00000291054, CLIC2, AL590822.1, ZBTB48, TNFRSF8, RNU1-2, UBXN10,
ENSG00000261326, CCDC28B, PPT1, AL162430.2, AL445685.1, ENSG00000285839, KTI12, NEGR1, CLCA1, STRIP1, ST7L, LINC01779, PHGDH, RNVU1-2A, LOC124904613, DAP3, YY1AP1, F11R, ALDH9A1, ENSG00000215838, SELL, AL139142.1, AL590723.1, COLGALT2, RGS1,
CAMSAP2, FCAMR, PLXNA2, DRC8, ZNF33B, LOC105378268, PARGP1, TIMM23, ZNF365, ENSG00000285837, LOC283045, RPS24, IFIT3, ENSG00000280560, ANKRD2, HPS1, HPS1-AS1, ENSG00000289758, SLC67A1, OR52A1, GVINP2, LINC02709, TMEM86A, ZDHHC13, BDNF,
ENSG00000255299, FAM111B, BEST1, ENSG00000270269, NEAT1, ENSG00000278050, ENSG00000278144, PACS1, CLPB, MIR4300HG, ENSG00000257087, ZPR1, ENSG00000255422, C1QTNF5, LPAR5, DDX12B, DERA, PLEKHA5, RECQL, GOLT1B, LINC00477, ENSG00000256852, FGFR1OP2, RND1, ESPL1,
ENSG00000273658, AC078789.1, ENSG00000257839, PLEKHG7, NDUFA12, USP44, HSP90B1, MIR3652, MAPKAPK5, MAPKAPK5-AS1, ENSG00000292259, ENSG00000256311, LINC00543, TNFSF11, ENSG00000230243, CAB39L, CKAP2, CKAP2-DT, OR11G1P, TRAV14DV4, ENSG00000279032, AL352979.4, ZBTB25, ZBTB1, ACTN1,
EFCAB11, ENSG00000259053, LOC124903372, BDKRB2, ENSG00000258691, MTMR10, ENSG00000288726, ENSG00000259838, TRIM69, ENSG00000179362, SQOR, MYO5A, C15orf61, IQCH-AS1, AC027088.5, PKM, AC104758.5, ENSG00000270919, MIR5572, AC005632.3, LOC112694756, CORO1A, FTO, CMC2, LINC02139,
AC092723.3, TAX1BP3, EMC6, PFN1, CTC1, AC087501.3, AC020558.6, LOC124900393, ENSG00000266190, AC005899.8, ENSG00000267446, MIR4736, PSMC5, KCTD2, ATP5PD, MYO15B, ACOX1, TEN1, TEN1-CDK3, SEC14L1, AC111170.1, DLGAP1-AS3, AC090409.1, SOCS6, ZBTB7A,
ENSG00000267952, PBX4, LGALS4, RPS19, BLOC1S3, ENSG00000268849, ENSG00000290859, RPL9P33, ENSG00000213016, LILRB1, PPP1R12C, AC007463.1, RRM2, TRIB2, AC009486.1, AC009486.2, ENSG00000285925, CCDC88A, AC012307.1, LOC107985789, RFX8, RPS6P3, IWS1, PLEKHB2, R3HDM1,
ZRANB3, AC105402.4, ENSG00000260742, LOC729254, RNA5SP115, CNPPD1, ENSG00000290093, STK16, PPFIA1P1, SNORD17, TTLL9, DBNDD2, ARFGEF2, RPL36P1, AP000255.1, CBR3, HMGN1, AC007663.4, ENSG00000253920, IGLV2-23, RNA5SP497, AL049748.1, LL22NC01-81G9.3, LOC102723663, RNU6-1227P,
CX3CR1, FYCO1, TREX1, DALRD3, MIR5787, BAP1, LINC00877, LOC128031834, SLC41A3, SLC41A3-AS1, MBD4, IFT122, ACP3, RNU6-789P, MRAS, GOLIM4, AC069243.1, XXYLT1, FAM53A, STX18, STX18-AS1, MAN2B2, ENSG00000287331, AC116651.1, RELL1,
TLR10, N4BP2, ENSG00000205794, RBM47, LNX1, RNA5SP527, GRSF1, ENSG00000229717, AC112236.2, SCOC, ENSG00000196951, USP38, USP38-DT, ENSG00000250622, ENSG00000280140, FBXO8, CEP44, EXOC3, RPL21P54, ERBIN, ENSG00000214890, AC123595.1, AC123595.2, RNU6-572P, MIR145,
LOC102546299, LOC100128059, HRH2, CAP2, ENSG00000288851, GABBR1, APOM, BAG6, CSNK2B, GPANK1, ENSG00000196301, ILRUN, CLPSL2, RN7SL273P, PEX6, SLC17A5, LAMA2, SAMD3, TBPL1, LOC128092253, SLC2A12, STX11, RNA5SP222, LUADT1, ZC3H12D,
RAC1, BBS9, POLM, IKZF1, AC002456.1, ENSG00000279482, HBP1, ENSG00000279086, UBE2H, ENSG00000244036, LINC-PINT, RNU6-797P, ENSG00000242736, ENSG00000288997, ABCB8, CHPF2, RN7SL76P, ENSG00000225365, DEFB134, RNA5SP259, GTF2E2, TGS1, TMEM68, LRRCC1, CDH17,
CCN3, TBC1D31, PTK2, PLEC, SPATC1, ZNF252P-AS1, ZNF252P, LOC124902108, ECM1P1, SMU1, UNC13B, TUT7, AL161729.1, B3GALT9, ST6GALNAC6, TOR1B, RABL6, MIR4479, SAT1, SAT1-DT, LOC127933115, CYBB, FAM120C, SPIN4, RLIM,
DIAPH2-AS1, NCBP2L, ENSG00000220541, SOWAHD, MOSPD1, PIK3CD-AS1, LINC02766, FHAD1-AS1, MAN1C1, SRSF4, ENSG00000254553, ZBTB8B, ENSG00000290111, ENSG00000236180, DYNLT4, ENSG00000291138, FAF1, RPL9P12, NFIA, RNA5SP52, RN7SL692P, LINC02884, RSBN1, AL137856.1, ENSG00000225650,
S100A6, TRIM46, ASH1L-AS1, AL021026.1, COP1, KIAA1614, LOC124904478, INAVA, MGAT4EP, MDM4, CDK18, C1orf74, LYPLAL1, LYPLAL1-DT, AL359979.1, LINC02961, ENSG00000229291, CHRM3-AS2, ARHGAP21, ENSG00000217094, TSPAN15, TSPAN14, OLMALINC, NDUFB8, ENSG00000255339,
AL121929.3, LINC00867, FAM204A, PRADX, TSSC4, TRIM34, ILK, AC091564.2, AC091564.6, TPP1, GALNT18-AS1, RNA5SP331, ARL14EP, ARL14EP-DT, ENSG00000255161, HSD17B12, TIMM10, CTNND1, PPP1R14B, PPP1R14B-AS1, POLA2, ENSG00000285816, AP000944.6, FIBP, KDM2A,
ENSG00000260877, AP000487.2, NADSYN1, FAM168A, ENSG00000261645, PANX1, SMIM35, LOC107984399, MIR100HG, OR8X1P, VPS26B, GAPDH, PYROXD1, AC023510.1, AC022509.3, CACNB3, ZC3H10, MYL6B-AS1, SLC39A5, ANKRD52, IL23A, PRANCR, ENSG00000198923, AC011611.2, ENSG00000257512,
PGAM1P5, CHST11, HVCN1, MAP1LC3B2, SPRING1, TIALD, GLT1D1, NUFIP1, GPALPP1, MIR3613, LINC00347, ERCC5, MCF2L, PSMB5, BCL2L2-PABPN1, TINF2, BAZ1A, DORIP1, ENSG00000258633, EXD2, AC013451.2, ENSG00000258740, BATF, AC008050.1, DGLUCY,
UBR7, GON7, CYP46A1, ENSG00000258982, YY1, C15orf62, LYSMD2, CALML4, CLN6, NOX5, ARID3B, AC105137.2, ENSG00000259664, ENSG00000230428, RHOT2, UNKL, ZNF213-AS1, CORO7-PAM16, CORO7, NDE1, MARF1, MIR484, LYRM1, DNAH3, AC093516.1,
SEZ6L2, ASPHD1, ZNF768, ENSG00000278922, PRSS36, ENSG00000260889, AC027688.2, CCL22, TERB1, AC009097.3, LOC101928230, CDT1, RNA5SP434, TNFSF13, AC016876.3, GUCY2D, TMEM11-DT, MAP2K3, NEK8, PHF12, NUFIP2, EVI2B, MIR4725, MIR365B, TAF15,
AC015849.2, ACACA, TADA2A, HNF1B, PSMD3, RND2, KPNB1-DT, MRPL27, UTP18, MRC2, LOC107985020, FTSJ3, SMURF2, WIPI1, AC125421.1, DCXR, DCXR-DT, GACAT2, AP005264.4, ENSG00000279285, TTC39C, ENSG00000290427, PDE4A, AC011442.1, AC005776.2,
CIST1, PDE4C, IQCN, ZNF383, CEACAM16-AS1, CLASRP, TRAPPC6A, GRWD1, OSCAR, NDUFA3, ADI1, AC092687.2, ENSG00000286707, ZNF513, PCARE, MAP4K3, MAP4K3-DT, PPM1B, ENSG00000273106, ENSG00000285542, AC073283.2, FOXN2, MIR3682, RN7SL251P, NCK2,
MGAT5, AC092153.1, RBMS1, CHN1, RPE, TNS1, SERPINE2, UBE2F, NRSN2-AS1, SIGLEC1, CDC25B, LINC00654, AL109837.3, AL359511.2, LINC00652, LCDR, KIF3B, SNORA71E, AL008726.1, ZMYND8, ENSG00000289848, SNORD12, CEBPB, CEBPB-AS1, EPCIP-AS1,
MX1, LINC01668, PDXK, ATP6V1E1, PPM1F, IGLV3-10, GUCD1, SNRPD3, GGT1, ENSG00000289489, DMC1, EFHB, RAB5A, RPL15, UBP1, PDCD6IP, PDCD6IP-DT, SCN11A, KIF15, RPL17P16, IQCF2, ARHGEF3, ENSG00000174840, AC092418.2, CBLB,
ENSG00000288848, CSP2, ENSG00000244065, ENSG00000239408, WDR70P1, ENSG00000282502, P2RY14, RN7SKP46, IQCJ-SCHIP1, NICOL1, FIP1L1, ENSG00000282278, UMLILO, INKILN, CXCL6, CXCL10, HPSE, NUDT9, ADH6, EXOSC9, ENSG00000250354, AC099343.2, MLLT10P2, ENSG00000221990, PRELID3BP5,
ENSG00000251648, AGGF1, ENSG00000285000, LINC01337, LYSMD3, SLF1, KIAA0825, AC025766.1, RIOK2, AC008883.3, SEPTIN8, SEC24A, KDM3B, ENSG00000254363, CPEB4, ENSG00000253244, KIAA1191, THAP12P5, NOL7, ENSG00000261071, LNC-LBCS, ZNF184, AL021918.5, NKAPL, TRIM27,
ENSG00000263020, HMGA1, CPNE5, MIR4462, BICRAL, SCAT8, ENSG00000111850, RNGTT, ENSG00000280277, ENSG00000289931, REV3L, DCBLD1, SERINC1, PKIB, ENSG00000279114, VNN1, ABRACL, ESR1, CNKSR3, LOC105378073, RNU1-15P, LINC02981, ENSG00000290103, GRB10, ERV3-1,
STYXL1, MDH2, CDK14, TSC22D4, MIR6875, FIS1, STRIP2, RNU7-20P, ENSG00000271654, AC011726.3, PTK2B, POMK, AC064807.3, TRAM1, TRIQK, MATN2, ENSG00000253320, CYCSP23, COL14A1, AC068413.1, TRIB1, ENSG00000253111, OC90, RECQL4, LRRC14,
CDKN2A, CDKN2B-AS1, AL449423.1, ENSG00000234122, UBAP1, GBA2, RGP1, LOC105376070, MIR4289, ERCC6L2, TEX10, ALDOB, ENSG00000233055, TAL2, RNF183, AL353803.4, STS, PUDP, MIR4767, ENSG00000282840, ENSG00000235382, GLA, HNRNPH2, ENSG00000241743, ARHGEF6,
EOLA1, MORN1, RER1, ARHGEF16, PRDM2, PLEKHM2, ENSG00000237938, EMC1-AS1, MATN1, NHSL3, YARS1, AL591845.1, ZMYND12, PPCS, LOC107984948, ENSG00000290041, BTBD19, NDC1, KANK4, DPYD, TMIGD3, ADORA3, ANP32E, GOLPH3L, SLC27A3,
GON4L, SYT11, AL356441.1, SUCO, Z97198.1, ENSG00000232096, NIBAN1, IVNS1ABP, ENSG00000273004, VASH2, ENSG00000270708, C1orf35, EDARADD, MAP1LC3C, ZNF670-ZNF695, ZNF670, SFMBT2, LINC02642, MALRD1-AS1, ITGB1-DT, BMS1, SNORD3J, TACR2, PSAP, ENSG00000289592,
ZCCHC24, ARHGAP19, ARHGAP19-SLIT1, FRAT1, FGF8, ENSG00000205433, LRRC27, TMEM9B, ENSG00000254860, LINC02683, LINC02729, RASGRP2, SIPA1, CTTN, ENSG00000246889, PAAF1, ENSG00000279117, PAK1, NARS2, CHORDC1, ENSG00000280367, AP003718.1, ARHGAP42, PTS, AP000941.1,
DDX6, AP004609.3, KDM5A, CCDC77, ERC1, AC004803.1, ENSG00000255966, CLEC4A, ENSG00000288954, ENSG00000256283, SOX5-AS1, YARS2, AC087588.3, PCED1B, TUBA1C, ENSG00000258101, OR10AE3P, MBD6, ENSG00000255866, CNOT2, RNU6-735P, LTA4H, TRAFD1, AC069209.1, AC069209.2,
ENSG00000280138, ABCB9, SNRNP35, NCOR2, ENSG00000256630, UFM1, LINC00571, RN7SL597P, ENOX1, AL162713.1, AL162713.2, SUCLA2, NEK3, MIR759, TBC1D4, TMTC4, G2E3, NFKBIA, MIS18BP1, ENSG00000259039, ENSG00000258427, ENSG00000258653, GPATCH2L, AC016526.4, FLRT2-AS1,
MIR4710, ENSG00000279140, ENSG00000215296, SLC12A6, AC020658.3, AC013356.2, AFG2B, SLC12A1, CTXN2, SCG3, MIR628, ENSG00000245750, ENSG00000278408, SLCO3A1, AC108457.1, TM2D3, ENSG00000289028, CIAO3, TIGD7, ZNF75A, DNAJA3, RMI2, LOC105371083, ERCC4, ABCC1,
ABCA15P, ENSG00000261832, ENSG00000103472, ENSG00000284671, CTF1, CFAP69P1, CBFB, FBXL9P, TMEM208, PSMB10, RNU6-23P, RPS27P26, AC092723.4, VPS53, MYBBP1A, ACADVL, MPDU1, MPDU1-AS1, TVP23B, SLC5A10, ANKRD13B, ENSG00000279775, ENSG00000108516, ENSG00000263293, KAT7,
ITGA3, EME1, ENSG00000261882, RAD51C, TEX14, IGBP1C, TUBD1, RPS6KB1, RGS9, GALR2, AC016168.4, MGAT5B, MAFG-AS1, TBCD, METRNL, CBX3P2, GNAL, AP005137.2, SIGLEC15, CD226, CNN2, PEAK3, SGTA, DAPK3, MICOS13,
HSD11B1L, RPL36, AC008759.3, ZNF709, ENSG00000269755, LYL1, AC008764.6, REX1BD, SUGP2, ARMC6, ZNF506, ENSG00000267581, U2AF1L4, ENSG00000188223, PSENEN, ENSG00000267120, MAP4K1, FBXO27, RPS16, ENSG00000269800, CD79A, STRN4, FKRP, SPHK2, RPL18,
BAX, KCNC3, LOC137778871, PRPF31, TFPT, PTPRH, ZNF787, HS1BP3-IT1, ADCY3, QPCT, LOC100506235, UGP2, VAMP8, KRCC1, MIR5696, AC108868.1, ANAPC1, PTPN4, CXCR4, TNFAIP6, STAM2, AC079790.2, TANK, MYO3B-AS1, CHRNA1,
STRADB, TRAK2, CPO, TMBIM1, CUL3, C20orf96, GPCPD1, HM13, L3MBTL1, ACOT8, ZSWIM3, B4GALT5, DPM1, MOCS3, MIR4533, OGFR, ENSG00000223799, IL10RB, RNU6-992P, ENSG00000233818, RNA5SP491, TRAPPC10, BID, LINC00528, CRYBB2P1,
ENSG00000288777, AL022313.3, MIURF, SNU13, IL5RA, THUMPD3, AC026191.1, ENSG00000288926, ANO10, RN7SL145P, ENSG00000164053, ALAS1, CRYBG3, ENSG00000282527, CLDND1, CLDND1-AS1, ALCAM, HHLA2, TM4SF1, SMC4, NCEH1, AC108667.2, ENSG00000272721, EIF2B5, AC113615.1,
PGM2, LIAS, RPL9, ENSG00000249887, FRYL, AC112253.1, SEC31A, THAP9, THAP9-AS1, HSP90AB3P, SPP1, RNU6-553P, ENSG00000249264, AP1AR, ENSG00000260526, TIFA, LARP7, ELF2, LINC02432, TTC29, AC079340.3, SPATA4, LOC112268472, AC091932.1, MARCHF6-DT,
NNT, HTR1A, RPL7P23, ENSG00000213763, HOMER1, SLC25A46, RNU6-588P, ADAM19, LINC01366, BOD1, AL357054.3, ENSG00000287293, TUBB2B, LYRM4-AS1, TXNDC5, AL353152.2, ENSG00000289958, TPMT, KDM1B, LST1, CLIC1, ATF6B, ENSG00000237398, ENSG00000230313, ITPR3,
NUDT3, TFEB, SCIRT, CLIC5, AKIRIN2, RPF2, LINC02527, RAET1G, AL357075.3, SYTL3, OSTCP1, AIRN, LOC100422263, NUDT1, AC006483.2, RPS2P32, CBX3, HNRNPA2B1, AVL9, ELN-AS1, RHBDD2, CLDN12, ZNF3, GAL3ST4, SRPK2,
RINT1, IFRD1, ENSG00000224897, TNPO3, TPI1P2, MIR3654, EXOC4, RNY1, PDIA4, REPIN1, SMARCD3, AC005486.1, NCAPG2, AC107373.3, AC026979.4, ENSG00000289242, DPY19L4, GDF6, UTP23, ATAD2, ZNF572, ENSG00000253720, ZNF34, CAAP1, PCA3,
ADIPINT, SMC2, CNTRL, ANGPTL2, URM1, TOR1A, MAN1B1, MAN1B1-DT, ENSG00000228459, KCND1, IGBP1, CYSLTR1, ARMCX3, RBM41, TMEM164, RPL39, LOC107985694, ENSG00000235189, SLC9A6, F9, NADK, H6PD, TARDBP, MIIP, FBXO42,
CNR2, RHCE, PIGV, ENSG00000225142, SNRNP40, ZCCHC17, RBBP4, TSLIG1, RNF19B, ZSCAN20, ADPRS, TRAPPC3, THRAP3, YRDC, C1orf122, MACF1, ZFP69, DMAP1, TTC39A-AS1, EPS15, AL035411.3, OMA1, PSAT1P3, DR1, RTCA,
ENSG00000224616, AL356488.2, SCARNA2, CSDE1, CD101, MAN1A2, SEC22B, CDC42SE1, INTS3, PBXIP1, KRTCAP2, MRPL24, MPC2, DCAF6, RABGAP1L-DT, ENSG00000120341, RAB29, GALNT2, FAM89A, AL160408.3, LOC100130331, ENSG00000289055, HNRNPU, CHCHD4P5, ENSG00000270427,
ENSG00000278982, KIN, ATP5F1C, ENSG00000231976, RAB18, AL450326.3, DKK1, PRKG1-AS1, PCGF5, BTAF1, HELLS, ENTPD1-AS1, ENSG00000260475, LZTS2, NFKB2, PGAP2, ENSG00000220204, SLC35C1, ZNF408, ARHGAP1, ENSG00000254786, OOSP1, DDB1, TKFC, TTC9C,
POLR2G, OTUB1, SLC25A45, ANAPC15, DNAJB13, CAPN5, KBTBD3, SORL1-AS1, BCAT1, AMN1, AMN1-AS1, CPNE8, PLEKHA8P1, ATF1, PCBP2-OT1, CS, ENSG00000257303, CYP27B1, USP15, MIR6125, RAB21, ATXN7L3B, AC025257.1, AC089983.2, ALDH1L2,
WASHC4, SH2B3, ENSG00000290033, DYNLL1, LINC02985, GTF2H3, EIF2B1, CDK8, PDS5B, COMMD6, TM9SF2, ENSG00000289594, ARHGEF7, AL133371.1, ENSG00000258599, RPL23AP8, FBXO33, TIMM9, KIAA0586, ENSG00000258764, AL161756.1, MIR4706, BAG5, ENSG00000229092, ENSG00000274471,
LOC102723564, KATNBL1, DPH6, DPH6-DT, CSK, FANCI, ENSG00000259677, CHD2, SPSB3, MYH11, RBBP6, HS3ST4, SRCAP, SRCAP-AS1, AC135050.5, TENT4B, ENSG00000245694, CES4A, AC020978.4, CYB5B, WWOX, AC040169.3, ENSG00000261471, MAP1LC3B, ENSG00000261226,
ZNF778, ZNF778-DT, ZMYND15, ZNF287, TAOK1, MIR4523, AC104564.4, RFFL, FBXL20, WIPF2, STAT3, MPP2, GRN, EFCAB13, AC091180.3, MTMR4, ENSG00000289147, MAP3K3, CEP95, ENSG00000284242, SLC25A19, SEPTIN9, TMC6, CBX8, TBC1D16,
ACTG1, AC145207.7, RAB12, ZNF24, INO80C, ENSG00000267140, ENSG00000289891, RNA5SP455, MYO5B, MRO, ENSG00000267269, SBNO2, KLF16, ELAVL1, MBD3L1, UBL5, ACP5, ZNF440, ZNF563, ENSG00000267582, WIZ, RAB8A, CPAMD8, MRPL34, GDF15,
ZNF430, ENSG00000288731, ENSG00000289246, FBL, EXOSC5, BCKDHA, LIPE, ZNF45, ZNF235, EML2-AS1, PTGIR, CARD8, ZNF114, ENSG00000268186, PRRG2, NOSIP, POLD1, NKG7, AC018755.5, TMC4, ENSG00000268847, ZNF671, ENSG00000252211, SLC27A5, AC018685.2,
LOC105373436, RN7SKP168, ENSG00000228999, ENSG00000227938, LOC100505774, PPP1CB, GALNT14, SOS1, ENSG00000235369, ACYP2, ENSG00000289065, LOC107985767, ENSG00000289855, EHBP1, RAB1A, SPR, ENSG00000186854, MAT2A, PARTICL, ENSG00000290104, IL18RAP, RANBP2, AC017002.6, AC110769.2, DDX18,
KYNU, RNU6-580P, DPP4, AC016737.2, LOC729141, ENSG00000225979, HSPE1, HSPD1, HSPE1-MOB4, FLACC1, RETREG2, SP140L, ITM2C, EIF4E2, TIGD1, MIR5001, ZNF343, SLX4IP, CSTL1, ENSG00000287850, ASXL1, CTNNBL1, AL139824.1, ENSG00000215440, ARFRP1,
ZGPAT, ENSG00000273154, CRYZL1, ITSN1, RNA5SP492, PDE9A, MCM3AP, PEX26, AC016027.1, ENSG00000288683, PPIL2, ENSG00000218537, EMID1, SMTN, PIK3IP1, ENSG00000228839, ENSG00000230866, MCM5, TXN2, EIF3D, MFNG, LGALS1, ACO2, PRRT3, FANCD2,
ENSG00000228242, ENSG00000290044, ENSG00000228956, SGO1, ENSG00000231304, OXSR1, ENSG00000284669, AC099541.1, NDUFAF3, MIR425, MIR191, TWF2, AC137936.1, ARL6IP5, CCDC137P1, TMEM30CP, TRMT10C, NAA50, ATP6V1A, AC108693.2, MUC13, ENSG00000286396, DIPK2A, TIPARP, LINC00886,
LEKR1, TNFSF10, LINC00578, ZMAT3, DNAJB11, TBCCD1, BCL6-AS1, UTS2B, RNU6ATAC24P, HTRA3, NCAPG, DCAF16, ARAP2-AS1, COMMD8, LOC107986277, AC107068.1, LOC100506444, AC111194.1, UGT2B7, ANKRD17-DT, WDFY3, ENSG00000246560, CAMK2D, ENSG00000251526, FHIP1A-DT,
LINC02273, RPS14P6, GASK1B-AS1, AC021134.1, AC020551.1, CDKN2AIP, ENSG00000248925, PDCD6, PDCD6-AHRR, DNAH5, SUB1, RAD1, BRIX1, PARP8, ZBED3, ZBED3-AS1, JMY, CCNH, ATG12, AP3S1, VTRNA2-1, Vault-3, FAM13B, ENSG00000246323, NME5,
ARHGAP26, TCERG1, TCOF1, GPX3, SAP30L, SAP30L-AS1, CLINT1, ENSG00000251458, LMAN2, ENSG00000253698, TBC1D9B, EXOC2, ENSG00000271727, AL136361.1, SNRNP48, ENSG00000238076, LOC105374971, H2AC15, H2BC15, NRM, AIF1, C6orf47, ILRUN-AS1, NFYA, KLHDC3,
CUL7, CDC5L, LOC730101, UFL1, ENSG00000233797, LOC105377918, RNU6-1115P, ENSG00000226440, ENSG00000281613, C6orf58, MED23, ENPP3, CCNG1P1, LOC101928373, COX5BP2, MTFR2, HEBP2, ENSG00000215878, ENSG00000272446, LOC100129554, RPSAP40, RSPH3, TAGAP-AS1, ENSG00000270419, DNAAF5,
PRKAR1B, AC073316.1, WIPI2, LOC128966558, TRGC1, CLDN4, LIMK1, AC003991.1, LOC124900238, ENSG00000225701, ZNF394, MCM7, AP4M1, ORAI2, AC073517.1, LSM8, LOC392787, MIR182, TBXAS1, TRBV7-3, TRBV12-2, KMT2C, LMBR1, PRAG1, POLR3D
